Transcription factor: ZFP69 (ZFP69 zinc finger protein)
Species: Homo sapiens
Database: ChEA3 tissue library, retina
Content: genes co-expressed with the factor in samples of this tissue

Co-expressed genes (300):
ELOCP19 EIF3EP1 RP3-382I10.7 ABCA11P RPSAP41 ZNF239 CDH12P2 GPHRB RP4-635E18.9 RP11-278C7.1 TMEM218 MASP2 AC011290.5 CYP2R1 PHOSPHO2 CTD-2010I16.1 TAF1A MTF2 NSUN6 CEPT1 RP4-777O23.3 CCT6A2P RP5-966M1.7 ZNF852 METAP1D
BUD13 ZHX1-C8orf76 TAS2R10 AC069282.6 ADGRA3 NEK3 IQCC FOXN2 ASTE1 TAS2R5 SLC10A7 C8orf44 ZNF354A DHX15 RP11-488L18.4 CAVIN4 ZBTB39 ADAM1B CTC-493P15.2 RP11-295P9.13 WDR75 AC008810.1 AL135745.1 PPWD1 FANCC
SP3 RP11-573M3.3 RP11-144O23.8 ZNF35 RP11-263K4.1 DEUP1 SHLD3 ITGB3BP NUDT13 TAS2R20 MED23 RNF214 CAPRIN1 ATXN7L1 PIGF SPDYA SMARCC1 SUV39H2 MFN1 RP11-453E17.3 AGAP5 CRYZP1 CCT6A3P WTAP GTF3C4
RP11-490K7.4 CHD1 RFXAP NUFIP1 PHF14 CTD-2248H3.1 PELI1 CEP83 ANKRD50 RP11-677M14.6 YAE1 ZNF202 DYNLT2 ZNF732 RIMKLBP2 BMS1P2 AADAT CTAGE7P EBLN2 PURG RP4-682C21.2 PPIEL RP11-30L15.4 NDUFAF7 LRRC70
KLRA1P TCERG1 NRARP MED30 PHF20L1 MRPS31P4 RP11-562I5.1 NUP160 IFT56 ZKSCAN8P1 AC005154.8 TAS2R14 SEPSECS AC068134.10 RP11-529F4.1 MISFA PANK3 RP11-611L7.2 RP11-474D14.2 HYLS1 TAS2R19 NFXL1 GNRH1 ZNF670 KLHL23
RP11-320L11.2 NAA16 TAS2R6P SMARCAD1 ZNF140 ZKSCAN4 WDR27 RP11-210N13.1 CPSF6 TAS2R15P PP2D1 RP11-366M4.11 NCBP1 EED AGAP9 TRA2B GPHRA CNOT10 MTRF1 BPHL CCNJ AGAP6 CCNT2 RP11-834C11.7 EZH2
SREK1 AC092835.2 MTERF3 GTF2H2C UBE2FP3 CDCA4P1 ZSCAN16 SFPQ RGS17 RBBP4 TRIM45 TRIT1 PRDM10 CCDC138 TAS2R31 RP11-474L23.3 TRIM60P18 SKIC3 ZSCAN12P1 ANAPC4 SLC23A1 ANKRD18EP PMS2P1 FAM217A U2SURP
ALX3 RP9 FUT4 RP11-667M19.9 DCAF16 TAS2R3 RP5-966M1.5 RP11-335G20.7 RP11-345P4.6 GPR135 SASS6 RP11-723O4.6 ZBTB26 ZFP69B NVL ACMSD RP11-290L1.4 TIPRL RP1-283E3.4 PVRIG RPS4XP16 RBM45 CCDC73 RP11-15K19.2 SET
ZNF184 THUMPD2 FASTKD3 PDZK1 EML4 EBAG9P1 MSTO2P ZBTB10 PDS5A ZNF485 AC087350.1 ANKRD49 RP3-468K18.6 CTD-2083E4.5 UBR5 PDE7A MRPS31 TAS2R4 VCPKMT ARL5B TGFBR1 TSSK4 SRSF10 E2F5 RP11-777F6.3
WDR33 FUBP1 RIF1 CIBAR1 KRR1P1 EFCAB7 PRPF40A DNAJC24 WRN KCNMB3 MIR1915HG TMEM81 POLR3C RP11-576C12.1 ZSCAN23 RP11-1305N21.3 MSH4 POLR2D SINHCAF FAM76B GAPDHP42 PGBD1 DBR1 RP11-381E24.1 RP3-382I10.3
SRSF12 GCFC2 ERCC8 ZNF691 PBRM1 RP11-46A10.8 PMS1 XRCC5 CLDN20 KIF15 IMMP1L ZSCAN9 RP11-484D2.3 RP11-477E3.2 TRIM33 HDAC2 FAM117B BICD1 ANGPTL3 TRMT10A SYNCRIP RP11-536L3.4 SEPTIN14P19 MAP3K7 TRAF6
SMN2 NFRKB NUP35 RP11-453E17.4 RP11-553D4.2 E2F8 LRRFIP1P1 CEP57 RP11-488L18.6 RP11-848G14.2 RP5-1147A1.2 PNPT1P1 FSAF1 CDC23 AC024937.6 FABP7P1 RP11-317B17.4 UBTD2 SUPT20H HNRNPR CISH CYCSP10 USP24 KRT18P63 LRP6
